MP_TONGUE_ANKYLOSIS
Mus musculus, MSigDB 2026.2.Mm, Mammalian Phenotype Ontology

partial or complete fusion or adherence of the tongue to the floor of the mouth, resulting in varying degrees of restricted tongue mobility; partial ankyloglossia (aka tongue-tie) is caused by a lingual frenulum that is abnormally short or is attached too close to the tip of the tongue; in complete ankyloglossia the tongue is tethered to the floor of the mouth

Exact source: MP:0013264

Members (5):
Fgf10 Fgfr2 Fuz Lgr5 Tbx22
